Scaf11
Mus musculus, miEAA, miRTarBase mature

microRNAs (7):
mmu-miR-743b-3p, mmu-miR-743a-3p, mmu-miR-717, mmu-miR-3071-5p, mmu-miR-3097-3p, mmu-miR-590-3p, mmu-miR-5119
